# GO0070064 proline rich region binding

Organism: Mus musculus
Source: miEAA, miRWalk GO mature

microRNAs (15):
- mmu-miR-301b-3p
- mmu-miR-9-5p
- mmu-miR-541-5p
- mmu-miR-340-5p
- mmu-miR-149-5p
- mmu-miR-7b-5p
- mmu-miR-324-3p
- mmu-miR-362-5p
- mmu-miR-19b-3p
- mmu-miR-136-5p
- mmu-miR-24-3p
- mmu-miR-26a-5p
- mmu-miR-15a-5p
- mmu-miR-17-5p
- mmu-miR-425-5p
